# absent female preputial gland

Organism: Mus musculus
Source: Mouse Genome Informatics, Mammalian Phenotype annotations of single-gene genotypes

absence of the paired, lobulated, modified sebaceous glands located on the side of the clitoris in female rodents; in contrast to the preputial glands in male rodents, clitoral glands are a minor source of olfactory stimuli contributing to sexual attractivity; unlike other sebaceous glands, they undergo progressive atrophy of the glandular portion with marked ductal ectasia as rodents age; there is no true anatomical equivalent in humans

Genes whose perturbation gives this phenotype (1):
- Hoxd13 (homeobox D13): Hoxd13<spdh>/Hoxd13<spdh> PMID:9580668

Identifier: MP:0013901
Synonyms: absent clitoral gland; absent clitoral glands; absent female preputial glands
Parent terms: is a abnormal female preputial gland morphology
